Relations of Homo sapiens KAT8 in curated interaction databases, through Pathway Commons

KAT8 interacts with ASF1A (BioGRID) [PMID 29954236]; ASH2L (IntAct) [PMID 15960975]; ATM (BioGRID) [PMID 15923642]; ATN1 (BioGRID) [PMID 24981860]; BAZ1B (BioGRID) [PMID 32518374]; BAZ2A (BioGRID) [PMID 19578370]; BRD2 (IntAct) [PMID 22020126]; BRD4 (BioGRID) [PMID 19766566, 32416067]; CCAR2 (BioGRID) [PMID 20479123, 24126058]; CXXC1 (BioGRID) [PMID 24981860]; DYRK1B (IntAct/BioGRID) [PMID 23602568]; ELF1 (IntAct/BioGRID) [PMID 35140242]; ELF2 (IntAct/BioGRID) [PMID 35140242]; ELF4 (IntAct/BioGRID) [PMID 35140242]; ELOA (BioGRID) [PMID 19766566]; ESR1 (IntAct/BioGRID) [PMID 31527615]; ESR2 (BioGRID) [PMID 29509190]; FOXP3 (BioGRID) [PMID 22152480]; H2AX (IntAct/BioGRID) [PMID 20224553]; H2BC10 (IntAct/BioGRID) [PMID 25281560, 34079125]; H2BC21 (BioGRID) [PMID 35271311]; H2BC4 (IntAct/BioGRID) [PMID 25281560, 34079125]; H2BC6 (IntAct/BioGRID) [PMID 25281560, 34079125]; H2BC7 (IntAct/BioGRID) [PMID 25281560, 34079125]; H2BC8 (IntAct/BioGRID) [PMID 25281560, 34079125].
KAT8 interacts with H3-3A (BioGRID) [PMID 36089195]; H3-3B (BioGRID) [PMID 36089195]; H3C1 (BioGRID) [PMID 16227571, 19766566, 36089195]; H3C10 (BioGRID) [PMID 16227571, 19766566, 36089195]; H3C11 (BioGRID) [PMID 16227571, 19766566, 36089195]; H3C12 (BioGRID) [PMID 16227571, 19766566, 36089195]; H3C2 (BioGRID) [PMID 16227571, 19766566, 36089195]; H3C3 (BioGRID) [PMID 16227571, 19766566, 36089195]; H3C4 (BioGRID) [PMID 16227571, 19766566, 36089195]; H3C6 (BioGRID) [PMID 16227571, 19766566, 36089195]; H3C7 (BioGRID) [PMID 16227571, 19766566, 36089195]; H3C8 (BioGRID) [PMID 16227571, 19766566, 36089195]; H4C1 (BioGRID) [PMID 16227571, 19766566, 23415232, 30804502]; H4C11 (BioGRID) [PMID 16227571, 19766566, 23415232, 30804502]; H4C12 (BioGRID) [PMID 16227571, 19766566, 23415232, 30804502]; H4C13 (BioGRID) [PMID 16227571, 19766566, 23415232, 30804502]; H4C14 (BioGRID) [PMID 16227571, 19766566, 23415232, 30804502]; H4C15 (BioGRID) [PMID 16227571, 19766566, 23415232, 30804502]; H4C16 (BioGRID) [PMID 16227571, 19766566, 23415232, 30804502]; H4C2 (BioGRID) [PMID 16227571, 19766566, 23415232, 30804502]; H4C3 (BioGRID) [PMID 16227571, 19766566, 23415232, 30804502]; H4C4 (BioGRID) [PMID 16227571, 19766566, 23415232, 30804502]; H4C5 (BioGRID) [PMID 16227571, 19766566, 23415232, 30804502]; H4C6 (BioGRID) [PMID 16227571, 19766566, 23415232, 30804502]; H4C8 (BioGRID) [PMID 16227571, 19766566, 23415232, 30804502].
KAT8 interacts with H4C9 (BioGRID) [PMID 16227571, 19766566, 23415232, 30804502]; HCFC1 (IntAct/BioGRID) [PMID 16227571, 20479123, 24981860, 35831314]; HCFC2 (BioGRID) [PMID 24981860]; HECW2 (BioGRID) [PMID 24163370]; HNF4A (IntAct/BioGRID) [PMID 35140242]; HNRNPA1 (BioGRID) [PMID 26344197]; HNRNPCL2 (BioGRID) [PMID 33961781]; KANSL1 (IntAct/BioGRID) [PMID 16227571, 19854137, 21217699, 24981860, 32518374]; KANSL2 (BioGRID) [PMID 24981860]; KANSL3 (BioGRID) [PMID 24981860, 33961781]; KAT14 (BioGRID) [PMID 24981860]; KDM6A (BioGRID) [PMID 24981860]; KMT2A (BIND/IntAct/BioGRID/HPRD) [PMID 15960975, 24981860]; KMT2B (BioGRID) [PMID 24981860]; LCN2 (BioGRID) [PMID 35831314]; MBIP (BioGRID) [PMID 24981860]; MCRS1 (BioGRID) [PMID 20479123, 24981860]; MORF4L1 (BioGRID) [PMID 12397079]; MSL1 (IntAct/BioGRID/HPRD) [PMID 16227571, 20479123, 21217699, 24981860, 26186194, 28514442 and 2 more]; MSL2 (IntAct/BioGRID/HPRD) [PMID 16227571, 20479123, 24981860, 28514442, 33961781]; MSL3 (IntAct/BioGRID/HPRD) [PMID 16227571, 20479123, 21217699, 24981860, 30224647]; MSL3B (IntAct/BioGRID) [PMID 16227571, 20479123]; MYC (IntAct/BioGRID) [PMID 35140242]; NUP43 (BioGRID) [PMID 37689310]; OGT (BioGRID) [PMID 20479123, 35831314].
KAT8 interacts with PAF1 (BioGRID) [PMID 24837678]; PBK (BioGRID) [PMID 35271311]; PHF20 (IntAct/BioGRID) [PMID 20479123, 24981860, 28514442, 33961781]; PHF20L1 (BioGRID) [PMID 20479123, 24981860, 33961781]; PLAU (BioGRID) [PMID 24953651]; PLK1 (BioGRID) [PMID 26186194]; PNMA2 (BioGRID) [PMID 33961781]; PPP1CB (BioGRID) [PMID 22939629]; PRKDC (BioGRID) [PMID 20479123]; PTGES3 (BioGRID) [PMID 33961781]; RBBP5 (IntAct/BioGRID) [PMID 15960975, 24981860]; RERE (BioGRID) [PMID 24981860]; RNF2 (BIND/IntAct/BioGRID/HPRD) [PMID 15960975]; SETD1A (BioGRID) [PMID 24981860]; SETD1B (BioGRID) [PMID 24981860]; SIRT1 (BioGRID) [PMID 21502975, 22586264]; TADA3 (BioGRID) [PMID 24981860]; TNK2 (BioGRID) [PMID 22586264]; TP53 (IntAct/BioGRID) [PMID 15960975, 16601686, 17189187, 19854137]; TP53BP1 (BioGRID) [PMID 24953651]; TPR (BioGRID) [PMID 20479123]; USP39 (BioGRID) [PMID 32711345]; WDR5 (IntAct/BioGRID) [PMID 15960975, 20479123, 24981860, 27705803, 35831314]; YEATS2 (BioGRID) [PMID 24981860]; YWHAE (BioGRID) [PMID 19766566].
KAT8 interacts with YWHAZ (BioGRID) [PMID 19766566]; YY1 (IntAct/BioGRID) [PMID 35140242]; ZNF512B (BioGRID) [PMID 33961781]; ZNF608 (BioGRID) [PMID 24981860]; ZRANB1 (BioGRID) [PMID 35944360]; ZZZ3 (BioGRID) [PMID 24981860].
KAT8 is in a complex with ASH2L (CORUM) [PMID 15960975]; C17orf49 (CORUM) [PMID 15960975]; CHD8 (CORUM) [PMID 15960975]; E2F6 (CORUM) [PMID 15960975]; HCFC1 (IntAct/CORUM) [PMID 14681455, 15960975, 20018852, 24244196, 24788516, 25971333]; HSPA4 (CORUM) [PMID 15960975]; INO80C (CORUM) [PMID 15960975]; KANSL1 (IntAct/CORUM) [PMID 14681455, 15960975, 16227571, 20018852, 24244196, 24788516 and 1 more]; KANSL2 (IntAct/CORUM) [PMID 14681455, 20018852, 24244196, 24788516, 25971333]; KANSL3 (IntAct/CORUM) [PMID 14681455, 20018852, 24244196, 24788516, 25971333]; KMT2A (CORUM) [PMID 15960975]; KMT2D (CORUM) [PMID 15960975]; LAS1L (CORUM) [PMID 15960975]; MCRS1 (IntAct/CORUM) [PMID 14681455, 15960975, 20018852, 24244196, 24788516, 25971333]; MGAM (CORUM) [PMID 15960975]; MORF4L1 (CORUM) [PMID 12397079]; MSL1 (IntAct/CORUM) [PMID 14681455, 16227571, 20018852, 22547026]; MSL2 (IntAct/CORUM) [PMID 14681455, 16227571, 20018852, 22547026]; MSL3 (IntAct/CORUM) [PMID 14681455, 16227571, 20018852, 22547026]; OGT (IntAct/CORUM) [PMID 14681455, 20018852, 24244196, 24788516, 25971333]; PELP1 (CORUM) [PMID 15960975]; PHF20 (IntAct/CORUM) [PMID 14681455, 15960975, 20018852, 24244196, 24788516, 25971333]; PRPF31 (CORUM) [PMID 15960975]; RBBP5 (CORUM) [PMID 15960975]; RNF2 (CORUM) [PMID 15960975].
KAT8 is in a complex with RUVBL1 (CORUM) [PMID 15960975]; SENP3 (CORUM) [PMID 15960975]; SETD1A (CORUM) [PMID 15960975]; TAF1 (CORUM) [PMID 15960975]; TAF4 (CORUM) [PMID 15960975]; TAF6 (CORUM) [PMID 15960975]; TAF7 (CORUM) [PMID 15960975]; TAF9 (CORUM) [PMID 15960975]; TEX10 (CORUM) [PMID 15960975]; WDR5 (IntAct/CORUM) [PMID 14681455, 15960975, 20018852, 24244196, 24788516, 25971333].